TAOK3 (Homo sapiens): relations recorded in curated interaction databases

TAOK3 interacts with ACOX1 (BioGRID) [PMID 31536960]; ANPEP (BioGRID) [PMID 34709727]; ANXA6 (BioGRID) [PMID 31536960]; ATF7 (IntAct/BioGRID) [PMID 20195357]; ATG16L1 (BioGRID) [PMID 30196744]; ATM (BioGRID) [PMID 17478428]; BMI1 (IntAct) [PMID 34316702]; BTBD1 (IntAct/BioGRID) [PMID 32707033]; BTN3A1 (BioGRID) [PMID 33961781]; CAPZB (BioGRID) [PMID 35831314]; CDC42 (BioGRID) [PMID 31871319]; CTR9 (IntAct/BioGRID) [PMID 26496610]; DCPS (BioGRID) [PMID 29478914]; DPP4 (BioGRID) [PMID 34709727]; ERN1 (IntAct/BioGRID/HPRD) [PMID 11278723]; GPX1 (BioGRID) [PMID 31536960]; HNF4A (BIND) [PMID 14988562]; HRAS (BioGRID) [PMID 30442766]; HSP90AA1 (BioGRID) [PMID 22939624]; HSP90AB1 (IntAct) [PMID 22939624]; HTT (IntAct) [PMID 32814053]; KRAS (BioGRID) [PMID 30442766, 34079125]; LRRK2 (BioGRID) [PMID 20949042]; MANF (IntAct/BioGRID) [PMID 30021884]; NR2C2 (BioGRID) [PMID 30463901].
TAOK3 interacts with NRAS (BioGRID) [PMID 30442766]; ONECUT1 (BIND) [PMID 14988562]; POF1B (BioGRID) [PMID 36736316]; RAC1 (BioGRID) [PMID 31871319]; RAC2 (BioGRID) [PMID 31871319]; RAC3 (BioGRID) [PMID 31871319]; RCAN1 (BioGRID) [PMID 36736316]; RHOB (BioGRID) [PMID 34079125]; RHOG (BioGRID) [PMID 31871319]; RYBP (IntAct) [PMID 34316702]; SEPTIN9 (IntAct/BioGRID) [PMID 30021884]; SMURF1 (BioGRID) [PMID 20804422]; STATH (IntAct/BioGRID) [PMID 32707033]; STK25 (IntAct/BioGRID) [PMID 32707033]; STK26 (IntAct/BioGRID) [PMID 32707033]; TAOK1 (IntAct/BioGRID) [PMID 32707033]; TAOK2 (IntAct/BioGRID) [PMID 32707033]; TIPARP (BioGRID) [PMID 35439318]; TMPRSS11B (BioGRID) [PMID 34709727]; TRAF2 (IntAct/BioGRID/HPRD) [PMID 11278723]; TRIM25 (BioGRID) [PMID 29117863]; TRIM67 (BioGRID) [PMID 36215168]; USP15 (IntAct/BioGRID) [PMID 32707033]; VIRMA (BioGRID) [PMID 29507755].